# CHEK2 (checkpoint kinase 2)

Organism: Homo sapiens
Source: KEA3, STRING.bind library
Content: physical partners from STRING

Interacting proteins (111):
- PPP2R5C (protein phosphatase 2 regulatory subunit B'gamma)
- H4C15 (H4 clustered histone 15)
- NSD2 (nuclear receptor binding SET domain protein 2)
- BABAM2 (BRISC and BRCA1 A complex member 2)
- AR (androgen receptor)
- H2BC13 (H2B clustered histone 13)
- H2AB3 (H2A.B variant histone 3)
- BRCC3 (BRCA1/BRCA2-containing complex subunit 3)
- H2BC21 (H2B clustered histone 21)
- ATAD5 (ATPase family AAA domain containing 5)
- H2AC8 (H2A clustered histone 8)
- ZNF598 (zinc finger protein 598, E3 ubiquitin ligase)
- PTCH2 (patched 2)
- H4C12 (H4 clustered histone 12)
- ASF1A (anti-silencing function 1A histone chaperone)
- H2AC4 (H2A clustered histone 4)
- KAT5 (lysine acetyltransferase 5)
- RNF168 (ring finger protein 168)
- H2AC1 (H2A clustered histone 1)
- PSMD7 (proteasome 26S subunit, non-ATPase 7)
- XRCC6 (X-ray repair cross complementing 6)
- TP53BP1 (tumor protein p53 binding protein 1)
- RAF1 (Raf-1 proto-oncogene, serine/threonine kinase)
- MRE11 (MRE11 double strand break repair nuclease)
- SUMO1 (small ubiquitin like modifier 1)
- BRCA1 (BRCA1 DNA repair associated)
- BARD1 (BRCA1 associated RING domain 1)
- PLK1 (polo like kinase 1)
- UIMC1 (ubiquitin interaction motif containing 1)
- H4C16 (H4 histone 16)
- H4C3 (H4 clustered histone 3)
- MSH2 (mutS homolog 2)
- H2BC1 (H2B clustered histone 1)
- H2AC17 (H2A clustered histone 17)
- H2AB1 (H2A.B variant histone 1)
- H2AC15 (H2A clustered histone 15)
- H4C6 (H4 clustered histone 6)
- CCAR2 (cell cycle and apoptosis regulator 2)
- H2BC15 (H2B clustered histone 15)
- UBE2N (ubiquitin conjugating enzyme E2 N)
- MRC1 (mannose receptor C-type 1)
- H2AC13 (H2A clustered histone 13)
- RNF8 (ring finger protein 8)
- DBF4 (DBF4-CDC7 kinase regulatory subunit)
- USP39 (ubiquitin specific peptidase 39)
- H2AC21 (H2A clustered histone 21)
- FOXK2 (forkhead box K2)
- KPNB1 (karyopherin subunit beta 1)
- H2BC17 (H2B clustered histone 17)
- H2AC11 (H2A clustered histone 11)
- H2AC25 (H2A clustered histone 25)
- PPP2R2A (protein phosphatase 2 regulatory subunit Balpha)
- ASF1B (anti-silencing function 1B histone chaperone)
- BABAM1 (BRISC and BRCA1 A complex member 1)
- A1BG-AS1 (A1BG antisense RNA 1)
- H2BC9 (H2B clustered histone 9)
- H2BC12L (H2B clustered histone 12 like)
- UBE2V2 (ubiquitin conjugating enzyme E2 V2)
- RAD50 (RAD50 double strand break repair protein)
- UBE2V1 (ubiquitin conjugating enzyme E2 V1)
- ABRAXAS1 (abraxas 1, BRCA1 A complex subunit)
- CDK11A (cyclin dependent kinase 11A)
- HERC2 (HECT and RLD domain containing E3 ubiquitin protein ligase 2)
- NCOR2 (nuclear receptor corepressor 2)
- H4C4 (H4 clustered histone 4)
- H2AC6 (H2A clustered histone 6)
- H4C8 (H4 clustered histone 8)
- H4C7 (H4 clustered histone 7)
- MUS81 (MUS81 structure-specific endonuclease subunit)
- H2BC3 (H2B clustered histone 3)
- H4C2 (H4 clustered histone 2)
- CHEK1 (checkpoint kinase 1)
- RPGR (retinitis pigmentosa GTPase regulator)
- PIAS4 (protein inhibitor of activated STAT 4)
- XRCC1 (X-ray repair cross complementing 1)
- H2AC16 (H2A clustered histone 16)
- MCM7 (minichromosome maintenance complex component 7)
- RCHY1 (ring finger and CHY zinc finger domain containing 1)
- PPP2R1A (protein phosphatase 2 scaffold subunit Aalpha)
- MAPK1 (mitogen-activated protein kinase 1)
- H2BC11 (H2B clustered histone 11)
- H2BC12 (H2B clustered histone 12)
- MDC1 (mediator of DNA damage checkpoint 1)
- H2AB2 (H2A.B variant histone 2)
- H4C1 (H4 clustered histone 1)
- RCC1 (regulator of chromosome condensation 1)
- PPP2CA (protein phosphatase 2 catalytic subunit alpha)
- NSD3 (nuclear receptor binding SET domain protein 3)
- H2AC20 (H2A clustered histone 20)
- KPNA2 (karyopherin subunit alpha 2)
- H4C5 (H4 clustered histone 5)
- H4C11 (H4 clustered histone 11)
- MCM5 (minichromosome maintenance complex component 5)
- CDC25B (cell division cycle 25B)
- FOXK1 (forkhead box K1)
- NSD1 (nuclear receptor binding SET domain protein 1)
- H2BC5 (H2B clustered histone 5)
- MCPH1 (microcephalin 1)
- H2AC12 (H2A clustered histone 12)
- H4C14 (H4 clustered histone 14)
- H2AJ (H2A.J histone)
- H2AX (H2A.X variant histone)
- ATM (ATM serine/threonine kinase)
- H4C13 (H4 clustered histone 13)
- H2BC14 (H2B clustered histone 14)
- H2AC18 (H2A clustered histone 18)
- MCM3 (minichromosome maintenance complex component 3)
- NBN (nibrin)
- H3-4 (H3.4 histone, cluster member)
- H4C9 (H4 clustered histone 9)
- PAXIP1 (PAX interacting protein 1)
